GO term: dihydrolipoamide branched chain acyltransferase activity
Species: Arabidopsis thaliana
Database: Gene Ontology annotations
Description: Catalysis of the reaction: N(6)-[(R)-dihydrolipoyl]-L-lysyl-[protein] + 2-methylpropanoyl-CoA = N(6)-[(R)-S(8)-2-methylpropanoyldihydrolipoyl]-L-lysyl-[protein] + CoA. In addition to transferring the 2-methylpropanoyl group when acting on the oxoacid corresponding with valine, this activity also transfers the 3-methylbutanoyl and S-2-methylbutanoyl groups when acting on the oxo acids corresponding with leucine and isoleucine.
Identifier: GO:0043754
Synonyms: dihydrolipoamide branched chain transacylase activity; enzyme-dihydrolipoyllysine:2-methylpropanoyl-CoA S-(2-methylpropanoyl)transferase activity
Parent terms: is a acyltransferase activity, transferring groups other than amino-acyl groups
Aspect: molecular function
Evidence codes: IBA biological aspect of ancestor; IDA direct assay; IEA electronic annotation

Genes annotated directly (3):
- AT1G54220 (Dihydrolipoamide acetyltransferase, long form protein): enables, IBA
- AT3G13930 (Dihydrolipoamide acetyltransferase, long form protein): enables, IBA
- BCE2 (2-oxoacid dehydrogenases acyltransferase family protein): enables, IDA PMID:10933498; IEA; IBA
